Organism: Homo sapiens
Source: Harmonizome dataset WikiPathways Pathways 2024
Set type: pathway
Association: protein-pathway associations from curated pathways
Measurement: association by literature curation

Genes (24):
- GIPR (gastric inhibitory polypeptide receptor)
- ADGRL1 (adhesion G protein-coupled receptor L1)
- ADGRG2 (adhesion G protein-coupled receptor G2)
- ADGRL3 (adhesion G protein-coupled receptor L3)
- GLP2R (glucagon like peptide 2 receptor)
- GHRHR (growth hormone releasing hormone receptor)
- ADGRL2 (adhesion G protein-coupled receptor L2)
- SCTR (secretin receptor)
- PTH1R (parathyroid hormone 1 receptor)
- ADGRE5 (adhesion G protein-coupled receptor E5)
- CRHR2 (corticotropin releasing hormone receptor 2)
- ADCYAP1R1 (ADCYAP receptor type I)
- VIPR2 (vasoactive intestinal peptide receptor 2)
- GCGR (glucagon receptor)
- ADGRE2 (adhesion G protein-coupled receptor E2)
- ADGRL4 (adhesion G protein-coupled receptor L4)
- GLP1R (glucagon like peptide 1 receptor)
- CALCR (calcitonin receptor)
- VIPR1 (vasoactive intestinal peptide receptor 1)
- PTH2R (parathyroid hormone 2 receptor)
- CALCRL (calcitonin receptor like receptor)
- LINC02210-CRHR1 (LINC02210-CRHR1 readthrough)
- ADGRE1 (adhesion G protein-coupled receptor E1)
- CRHR1 (corticotropin releasing hormone receptor 1)

Gene set: GPCRs class B secretin like
Link: https://www.wikipathways.org/pathways/WP334.html
